abnormal mitral valve development
Mus musculus, Mouse Genome Informatics, Mammalian Phenotype annotations of single-gene genotypes

anomaly in the progression of the mitral valve over time, from its formation to the mature structure

Identifier: MP:0031551
Synonyms: abnormal bicuspid valve development; abnormal left atrioventricular valve development; abnormal left AV valve development
Parent terms: is a abnormal mitral valve morphology; is a abnormal atrioventricular valve development

Genes whose perturbation gives this phenotype (1):
- Nfatc1 (nuclear factor of activated T cells, cytoplasmic, calcineurin dependent 1): Nfatc1<tm1Mak>/Nfatc1<tm1Mak> PMID:9515963
